GO term: L-cysteine desulfurase complex
Species: Mus musculus
Database: Gene Ontology annotations
Description: A protein complex capable of cysteine desulfurase activity decomposing L-cysteine to L-alanine and sulfur. It belongs to a ubiquitous family of pyridoxal 5-phosphate (PLP)-dependent enzymes.
Identifier: GO:1990221
Parent terms: is a sulfurtransferase complex
Child terms with annotated genes: mitochondrial [2Fe-2S] assembly complex (5)
Aspect: cellular component
Evidence codes: IBA biological aspect of ancestor

Genes annotated directly (1):
- Lyrm4 (LYR motif containing 4): part of, IBA

Further genes annotated to more specific terms (4):
Ndufab1, Iscu, Nfs1, Fxn
